glycerophosphodiester transmembrane transporter activity
Candida albicans SC5314, Gene Ontology annotations

Enables the transfer of glycerophosphodiesters from one side of a membrane to the other. Glycerophosphodiesters are small molecules composed of glycerol-3-phosphate and an alcohol, for example, glycerophosphoinositol.

Identifier: GO:0001406
Parent terms: is a organophosphate ester transmembrane transporter activity
Aspect: molecular function
Evidence codes: IDA direct assay; IMP mutant phenotype

Genes annotated directly (3):
- GIT1 (Git1p): enables, IDA PMID:21984707; IMP PMID:21984707
- GIT3 (Git3p): enables, IMP PMID:24114876
- GIT4 (Git4p): enables, IMP PMID:24114876
